Organism: Mus musculus (genes given as human orthologs)
Source: Harmonizome dataset ENCODE Transcription Factor Binding Site Profiles
Set type: transcription factor binding site profile
Association: gene-transcription factor binding site profile associations by binding of transcription factor near transcription start site of gene in cell line
Measurement: transcription factor DNA-binding by ChIP-seq

Genes (2175):
A4GALT, AARD, AATF, ABAT, ABCA3, ABCA4, ABCA5, ABCC4, ABCC8, ABCC9, ABCG1, ABCG4, ABHD15, ABHD3, ABI2, ABLIM2, ABLIM3, ABTB2, ABTB3, ACAN, ACHE, ACOT1, ACP1, ACP7, ACSL6,
ACTA1, ACTL10, ACTL6B, ACTN1, ACTN2, ACTR3B, ACVR2B, ACVRL1, ADAM11, ADAM12, ADAM19, ADAM22, ADAM23, ADAM33, ADAMTS1, ADAMTS14, ADAMTS16, ADAMTS17, ADAMTS18, ADAMTS2, ADAMTS20, ADAMTS3, ADAMTS6, ADAMTS7, ADAMTS8,
ADAMTSL3, ADAMTSL5, ADARB1, ADCY1, ADCY2, ADCY3, ADCY5, ADCY7, ADCY8, ADCYAP1, ADCYAP1R1, ADD2, ADGB, ADGRA1, ADGRA2, ADGRB1, ADGRB2, ADGRL1, ADGRL3, ADGRV1, ADM, ADM2, ADORA1, ADORA2A, ADRA1A,
ADRA1B, ADRA1D, ADRA2A, ADRA2B, ADRA2C, ADRB1, ADRB3, ADSS1, AEBP1, AFAP1, AFAP1L2, AGAP2, AGBL2, AGO4, AGTPBP1, AGTR1, AIF1L, AIFM3, AJAP1, AJM1, AJUBA, AK4, AK5, AKAIN1, AKAP12,
AKAP5, ALB, ALDH1A2, ALDH1A3, ALDH1L2, ALDH4A1, ALK, ALKAL1, ALKAL2, ALOX12, ALOX12B, ALOX12P2, ALOX15, ALOX15B, ALPL, ALX1, ALX3, ALX4, AMER2, AMH, AMIGO2, AMN, AMOTL1, AMPH, ANK1,
ANKRD13B, ANKRD17, ANKRD27, ANKRD33B, ANKRD34A, ANKRD34B, ANKRD34C, ANKRD35, ANKRD42, ANKRD53, ANKRD6, ANKRD60, ANKRD63, ANKS1B, ANKS6, ANO1, ANO4, ANXA3, AP1B1, AP1S2, APBA1, APBA2, APC2, APCDD1, APLP1,
APOO, AQP3, AQP5, AQP6, AR, ARAP3, ARC, ARG2, ARHGAP10, ARHGAP20, ARHGAP26, ARHGAP29, ARHGAP9, ARHGDIG, ARHGEF10, ARHGEF17, ARHGEF25, ARHGEF40, ARHGEF7, ARID3A, ARID3C, ARL4C, ARL5C, ARL8A, ARMC12,
ARMC2, ARNT2, ARPC5, ARSI, ARTN, ARVCF, ARX, ASAP1, ASB4, ASB8, ASCL1, ASCL2, ASCL5, ASIC1, ASIC4, ASPDH, ASPHD1, ASPHD2, ASPNAT, ASS1, ASTN2, ASXL3, ATF3, ATOH1, ATOH7,
ATOH8, ATP11A, ATP12A, ATP13A4, ATP1A3, ATP1B2, ATP2B2, ATP2B3, ATP5MC2, ATP6V1C2, ATP8B2, AUTS2, AVP, AVPR1A, AVPR1B, AXL, AZIN2, B3GALNT1, B3GAT2, B3GNT4, B3GNT5, B3GNT7, B4GALNT4, B4GALT2, BACE1,
BAHCC1, BAHD1, BAIAP2, BAIAP2L1, BAIAP3, BAMBI, BARHL1, BARHL2, BARX1, BARX2, BASP1, BATF3, BCAN, BCAT1, BCL11A, BCL11B, BCL6B, BCR, BDKRB2, BDNF, BEAN1, BEND3, BEND4, BEND5, BEND6,
BEND7, BEST2, BHLHA9, BHLHE22, BHLHE23, BHLHE41, BHMT2, BICC1, BICDL1, BIK, BLVRB, BMERB1, BMI1, BMP1, BMP3, BMP4, BMP6, BMP7, BMP8A, BMP8B, BMPER, BMPR2, BNC1, BNC2, BOC,
BOLL, BPI, BPIFC, BRINP2, BRSK1, BRSK2, BSN, BSX, C11orf91, C11orf96, C11orf97, C12orf56, C14orf39, C17orf58, C1orf50, C1QL1, C1QL2, C1QL3, C1QL4, C1QTNF4, C20orf96, C2CD4A, C2CD4C, C2CD4D, C2orf72,
C3orf80, C8orf88, CA11, CA14, CA3, CA7, CABP7, CACNA1A, CACNA1B, CACNA1E, CACNA1G, CACNA1H, CACNA1I, CACNA1S, CACNA2D1, CACNA2D2, CACNA2D3, CACNB1, CACNB2, CACNB3, CACNB4, CACNG4, CACNG6, CADM1, CADM2,
CADM3, CADM4, CALB2, CALCA, CALCB, CALY, CAMK2B, CAMK2N2, CAMK4, CAMKK1, CAMKK2, CAMKV, CAMSAP2, CAP2, CAPN2, CARMIL3, CARTPT, CASKIN1, CASR, CAV1, CAVIN3, CBARP, CBLN1, CBLN2, CBR3,
CBS, CBX2, CBX4, CBX6, CBX7, CBX8, CCDC102A, CCDC106, CCDC112, CCDC13, CCDC136, CCDC177, CCDC183, CCDC184, CCDC3, CCDC40, CCDC8, CCDC87, CCDC92, CCER2, CCK, CCKBR, CCN2, CCNA1, CCND2,
CCNO, CCS, CD109, CD14, CD248, CD34, CD3E, CD40, CD63, CD70, CD72, CDC14B, CDC40, CDC42BPA, CDC42EP1, CDC42EP3, CDH11, CDH13, CDH15, CDH2, CDH20, CDH22, CDH3, CDH4, CDH6,
CDHR1, CDK14, CDK5R1, CDK5R2, CDKN1C, CDKN2A, CDR2L, CDYL2, CECR2, CELF3, CELF4, CELF5, CELF6, CELSR1, CELSR2, CELSR3, CEMIP, CEP85L, CERCAM, CERKL, CERS1, CES4A, CFAP184, CFAP206, CFAP43,
CFAP58, CFAP69, CFAP74, CFC1, CGNL1, CH25H, CHAT, CHCHD7, CHD5, CHGA, CHI3L1, CHN1, CHRD, CHRDL2, CHRM1, CHRM3, CHRM4, CHRNA3, CHRNA4, CHRNA5, CHRNB2, CHRNB4, CHST1, CHST10, CHST11,
CHST2, CHST3, CHST5, CHST8, CHSY1, CHSY3, CIBAR1, CIBAR2, CIDEA, CILP2, CIMAP1B, CIMIP2B, CIMIP2C, CITED1, CKLF, CLCF1, CLDN11, CLDN3, CLDN4, CLDN5, CLDN6, CLDN7, CLEC2L, CLGN, CLIC6,
CLIP3, CLMB, CLMP, CLSTN2, CMKLR2, CMTM3, CMTM8, CNFN, CNGA3, CNIH2, CNIH3, CNKSR2, CNN1, CNN3, CNNM1, CNNM2, CNR1, CNTLN, CNTN2, COBL, COBLL1, COCH, COL11A2, COL12A1, COL13A1,
COL14A1, COL15A1, COL19A1, COL1A1, COL1A2, COL23A1, COL24A1, COL25A1, COL26A1, COL27A1, COL2A1, COL5A1, COL8A2, COL9A2, COLEC12, COLGALT2, COMP, COPZ2, CORIN, CORO1A, CORO2B, CORO6, COX4I2, COXFA4L2, CPE,
CPEB1, CPED1, CPLX1, CPLX2, CPLX3, CPM, CPNE2, CPNE5, CPNE6, CPNE7, CPNE9, CPXM1, CPXM2, CPZ, CR2, CRABP1, CRABP2, CRACDL, CRCT1, CREB3L1, CREG2, CRH, CRHBP, CRHR1, CRIP2,
CRISPLD2, CRLF1, CRMP1, CRTAC1, CRYAB, CRYBA2, CRYBG1, CRYGC, CSDC2, CSGALNACT1, CSMD3, CSPG5, CSRNP1, CST9, CTHRC1, CTNND2, CTTNBP2, CTXN2, CUEDC1, CUX1, CUX2, CWH43, CXCL12, CXCL14, CXCR4,
CXXC4, CXXC5, CYB5R2, CYBRD1, CYFIP2, CYGB, CYP1B1, CYP24A1, CYP26A1, CYP27B1, CYP2S1, CYP46A1, CYP4F22, CYP4X1, CYS1, CYYR1, DAAM2, DAB1, DACT1, DACT3, DAPK1, DBN1, DBNDD1, DBX1, DBX2,
DCBLD2, DCDC2, DCHS1, DCLK1, DCLK3, DCTN3, DDAH1, DDIT4L, DDN, DDX25, DDX4, DDX43, DENND2A, DENND5A, DES, DEUP1, DGKG, DGKI, DGKK, DHH, DIO3, DIO3OS, DIPK1C, DIRAS1, DIRAS2,
DISC1, DISP3, DKK1, DKK3, DKKL1, DLEU7, DLGAP2, DLGAP3, DLGAP4, DLK1, DLK2, DLL3, DLL4, DLX1, DLX2, DLX3, DLX4, DLX5, DLX6, DMBX1, DMC1, DMGDH, DMRT1, DMRT2, DMRT3,
DMRTA1, DMRTA2, DMRTC2, DMTN, DMWD, DMXL2, DNAAF6, DNAH11, DNAI2, DNAJA4, DNAJC22, DNAJC6, DNER, DNM3, DNPH1, DOC2A, DOC2B, DOCK3, DOCK8, DOK7, DORIP1, DPF1, DPP10, DPYSL4, DPYSL5,
DRAXIN, DRD1, DRD4, DRGX, DSCAM, DSCAML1, DSCR8, DSE, DSP, DTX1, DUOX1, DUOX2, DUOXA1, DUOXA2, DUSP14, DUSP15, DUSP2, DUSP22, DUSP26, DUSP8, DUSP9, DYSF, DZANK1, DZIP1, DZIP1L,
E2F5, E2F7, EBF1, EBF2, EBF3, EBF4, ECEL1, EDARADD, EDIL3, EDN1, EEF1A2, EFCAB6, EFCC1, EFHD1, EFNA2, EFNA3, EFNA5, EFNB3, EFR3B, EFS, EGFLAM, EGLN3, EGR2, EGR3, EGR4,
EHD3, EID2, EIF4EBP1, EIF5A2, ELAPOR2, ELAVL3, ELAVL4, ELFN1, ELFN2, ELK3, ELMOD1, ELN, ELOVL2, ELOVL3, ELOVL4, EMB, EMID1, EMILIN2, EMILIN3, EML2, EML5, EML6, EMP2, EMX1, EMX2,
EMX2OS, EN1, EN2, ENAH, ENO2, ENOX1, ENTPD3, ENTREP1, ENTREP2, EOMES, EPB41L1, EPB41L4A, EPB41L4B, EPHA10, EPHA3, EPHA4, EPHA5, EPHA7, EPHA8, EPHB1, EPHB6, EPHX3, EPHX4, EPN3, EPO,
EPOP, EPOR, ERAS, ERBB4, ERC2, ERICH6, ERMAP, ESM1, ESPN, ESR2, ESRP1, ESRRB, ESRRG, ESS2, ESX1, ESYT3, ETNK2, ETV2, ETV4, EVA1C, EVL, EVX1, EVX2, EXTL1, EYA2,
EYA4, F2R, FA2H, FABP3, FADS3, FAM110C, FAM110D, FAM117A, FAM124A, FAM131A, FAM131B, FAM131C, FAM149A, FAM163A, FAM163B, FAM167A, FAM169A, FAM171A2, FAM171B, FAM181A, FAM181B, FAM184A, FAM184B, FAM20C, FAM217B,
FAM222A, FAM229A, FAM241B, FAM3C, FAM43A, FAM43B, FAM81A, FAM89A, FAR1, FAT4, FAXC, FBLL1, FBLN2, FBLN5, FBLN7, FBN1, FBN2, FBXL15, FBXL16, FBXL2, FBXL7, FBXO10, FBXO16, FBXO17, FBXO2,
FBXO27, FBXO32, FBXO39, FBXO41, FBXO44, FCGR1A, FCGR2A, FCRLB, FER1L4, FERD3L, FERMT2, FEV, FEZF1, FEZF2, FFAR4, FGF10, FGF11, FGF16, FGF17, FGF18, FGF19, FGF2, FGF20, FGF21, FGF3,
FGF4, FGF5, FGF8, FGF9, FGFR1, FGFR2, FGFR3, FHDC1, FHL1, FHL3, FHOD1, FHOD3, FIBCD1, FIBIN, FIGN, FIGNL2, FILIP1, FJX1, FKBP10, FKBP1B, FKBP9, FLI1, FLJ22184, FLNC, FLRT2,
FLT1, FLT3, FLVCR2, FMN1, FMN2, FMNL1, FMNL2, FMNL3, FN1, FNDC4, FNDC5, FOSL1, FOXA1, FOXA2, FOXA3, FOXB1, FOXB2, FOXC1, FOXC2, FOXD1, FOXD2, FOXD3, FOXD4, FOXE1, FOXE3,
FOXF1, FOXF2, FOXG1, FOXI2, FOXI3, FOXJ1, FOXL1, FOXL2, FOXN4, FOXO6, FOXP2, FOXQ1, FOXRED2, FRAS1, FREM1, FREM2, FRMD4A, FRMD4B, FRMD5, FRMPD1, FRRS1L, FRZB, FSCN1, FSD1, FST,
FSTL1, FSTL4, FUT1, FUT2, FXYD6, FXYD7, FZD10, FZD2, FZD3, FZD6, FZD8, FZD9, G6PC2, GABBR1, GABBR2, GABRB1, GABRB3, GABRD, GABRG3, GAD1, GAD2, GAL, GAL3ST4, GALNT14, GALNT16,
GALNT9, GALR1, GALR2, GALR3, GAREM2, GART, GAS1, GAS2, GAS2L2, GATA2, GATA3, GATA4, GATA6, GBF1, GBP2, GBX1, GBX2, GCGR, GCKR, GCM2, GDAP1L1, GDF1, GDF10, GDF11, GDF6,
GDF7, GDNF, GFI1, GFI1B, GFPT2, GFRA1, GFRA2, GFRA3, GFRA4, GFY, GGN, GGTA1P, GHSR, GIPC3, GIPR, GJA3, GJA4, GJB2, GJB3, GJB6, GJC1, GJD2, GJD3, GKAP1, GLDC,
GLI1, GLI2, GLIS1, GLIS2, GLIS3, GLP1R, GLRA1, GLRB, GLS2, GLT1D1, GLT8D2, GMEB2, GMPR, GNA14, GNAI1, GNAL, GNAO1, GNAS, GNAS-AS1, GNAZ, GNB4, GNG13, GNG2, GNG4, GNG8,
GOLM2, GP5, GPC1, GPC2, GPC3, GPC5, GPC6, GPM6B, GPR12, GPR135, GPR150, GPR153, GPR156, GPR162, GPR176, GPR25, GPR27, GPR3, GPR37, GPR4, GPR45, GPR50, GPR6, GPR62, GPR68,
GPR83, GPR85, GPR88, GPRC5B, GPRC5C, GPRIN1, GPRIN2, GPX3, GPX7, GPX8, GRB10, GRB7, GREB1, GREB1L, GREM1, GRHL1, GRHL2, GRHL3, GRIA3, GRID1, GRID2, GRID2IP, GRIK3, GRIK4, GRIN1,
GRIN2A, GRIN2B, GRIN2C, GRIN3A, GRIN3B, GRIP1, GRIP2, GRM2, GRM3, GRM4, GRM6, GRM8, GRP, GRTP1, GRWD1, GSC, GSC2, GSG1L, GSN, GSX1, GSX2, GUCY1A2, GUCY1B1, GUCY2EP, GXYLT2,
H1-10, H1-9P, H2AC25, H2BC26, H2BC27P, HAND1, HAND2, HAP1, HAPLN1, HAPLN2, HAPLN3, HAPLN4, HAS2, HAS3, HCAR1, HCK, HCN1, HCN2, HCN3, HCN4, HCRTR1, HDGFL3, HECTD2, HECW1, HECW2,
HEG1, HELT, HES2, HES3, HES5, HESX1, HEY1, HEY2, HEYL, HFM1, HHEX, HHIP, HHIPL1, HIC1, HID1, HIGD1C, HIP1, HJV, HLA-A, HLA-DQB1, HLF, HLX, HMCN1, HMGA2, HMX1,
HMX2, HMX3, HNF1B, HOATZ, HOMER3, HOTAIR, HOXA1, HOXA10, HOXA11, HOXA11-AS, HOXA13, HOXA2, HOXA3, HOXA4, HOXA5, HOXA6, HOXA7, HOXA9, HOXB1, HOXB13, HOXB2, HOXB4, HOXB5, HOXB6, HOXB7,
HOXB8, HOXB9, HOXC10, HOXC11, HOXC12, HOXC13, HOXC4, HOXC5, HOXC6, HOXC8, HOXC9, HOXD1, HOXD10, HOXD11, HOXD12, HOXD13, HOXD3, HOXD4, HOXD8, HOXD9, HPCA, HPCAL4, HPSE2, HRH1, HRH3,
HRK, HS1BP3, HS3ST2, HS3ST3A1, HS3ST3B1, HS3ST4, HS3ST5, HS3ST6, HS6ST2, HS6ST3, HSD17B1, HSF4, HSPA12A, HSPA2, HSPB1, HSPB2, HSPB3, HTR1B, HTR1D, HTR2A, HTR5A, HTR5BP, HTR6, HTR7, HTRA1,
HTRA3, HTRA4, HUNK, HYDIN, ICA1L, ICAM5, ICOSLG, ID4, IFITM10, IFNLR1, IFT57, IGDCC3, IGDCC4, IGF1R, IGF2, IGF2-AS, IGF2BP1, IGF2BP3, IGFBP2, IGFBP3, IGFBP4, IGFBP5, IGFBP6, IGFBP7, IGFBPL1,
IGFN1, IGLON5, IGSF11, IGSF21, IHH, IKZF1, IKZF3, IKZF4, IL10RA, IL11, IL12RB1, IL13, IL17D, IL20RA, IL27RA, IL6R, ILDR1, ILDR2, INA, INF2, INHA, INHBB, INKA2, INSM1, INSM2,
INSRR, INSYN1, INSYN2A, IRAK3, IRF4, IRF5, IRS1, IRS4, IRX1, IRX2, IRX3, IRX4, IRX5, IRX6, ISL1, ISL2, ISLR2, ISM1, ITGA11, ITGA7, ITGA8, ITGA9, ITGB3, ITGB8, ITPR2,
IZUMO1, JAG2, JAKMIP3, JAM2, JAM3, JAZF1, JCAD, JDP2, JHY, JPH1, JPH3, JPH4, KANK4, KAZALD1, KBTBD11, KBTBD12, KBTBD13, KCNA1, KCNA2, KCNA3, KCNA4, KCNA6, KCNA7, KCNAB3, KCNB1,
KCNC1, KCNC2, KCNC3, KCNC4, KCND2, KCND3, KCNF1, KCNG2, KCNG3, KCNH1, KCNH2, KCNH3, KCNH4, KCNH5, KCNH8, KCNIP2, KCNJ10, KCNJ11, KCNJ12, KCNJ3, KCNJ4, KCNJ5, KCNJ6, KCNJ8, KCNJ9,
KCNK10, KCNK12, KCNK13, KCNK15, KCNK2, KCNK3, KCNK4, KCNK6, KCNK9, KCNMA1, KCNMB4, KCNN1, KCNN2, KCNN3, KCNQ2, KCNQ3, KCNQ4, KCNQ5, KCNS1, KCNS3, KCNT1, KCP, KCTD1, KCTD12, KCTD15,
KCTD16, KCTD17, KCTD19, KCTD8, KDELR1, KDELR3, KDF1, KDR, KHDRBS3, KIAA0513, KIAA1549L, KIAA1755, KIF17, KIF19, KIF1A, KIF26A, KIF26B, KIF3C, KIF5A, KIF5C, KIF7, KIRREL1, KIRREL2, KIRREL3, KIT,
KL, KLF14, KLF15, KLF2, KLHDC8A, KLHL14, KLHL29, KLHL40, KLRG2, KREMEN2, KRT1, KRT12, KRT4, KRT5, KRT75, KRT77, KRT82, KRT83, KRTAP17-1, KRTAP5-4, KSR2, L1TD1, LAMA5, LAMB1, LAMC3,
LAMP5, LANCL3, LARGE1, LARP6, LATS2, LAYN, LBH, LBX1, LBX2, LCA5L, LCP1, LDHB, LDLRAD3, LDLRAD4, LEF1, LEFTY2, LEMD1, LEPR, LFNG, LGI1, LGI2, LGI3, LGR5, LGR6, LHB,
LHFPL2, LHFPL4, LHFPL6, LHX1, LHX2, LHX3, LHX4, LHX5, LHX6, LHX8, LHX9, LIMCH1, LIMS2, LIN28A, LIN28B, LIN7A, LIN7B, LINGO2, LINGO3, LINGO4, LIPG, LIX1L, LKAAEAR1, LMO1, LMO7,
LMTK1, LMTK3, LMX1A, LMX1B, LOC100130301, LOC100507656, LOC101928991, LOC389895, LOC646862, LOC728392, LORICRIN, LOX, LOXL1, LOXL2, LPAR3, LPCAT2, LPL, LRCOL1, LRFN1, LRFN2, LRFN5, LRG1, LRP11, LRP1B, LRP2,
LRP3, LRRC10B, LRRC15, LRRC26, LRRC3, LRRC34, LRRC36, LRRC38, LRRC3C, LRRC4, LRRC43, LRRC4B, LRRC63, LRRC7, LRRC73, LRRC75B, LRRC8C, LRRC8E, LRRC9, LRRFIP1, LRRN1, LRRN2, LRRN4, LRRTM1, LRTM2,
LSM14B, LTB4R2, LTBP1, LTBP2, LTBP3, LTBP4, LTK, LURAP1, LVRN, LY6G6C, LY6G6E, LY6H, LYPD1, LYPD3, LYPD4, LYPD6, LYPD6B, LYZL6, MAB21L1, MACROD2, MACROH2A2, MAFA, MAFB, MAK, MAL,
MAMLD1, MAMSTR, MAN1C1, MANEAL, MAP1A, MAP1B, MAP2, MAP3K15, MAP6, MAP6D1, MAP7D2, MAP7D3, MAP9, MAPK11, MAPK12, MAPK4, MAPK8IP1, MAPK8IP2, MAPT, MARCHF10, MARCHF11, MARCHF3, MARCHF9, MARCKSL1, MARK1,
MARVELD1, MARVELD3, MAST1, MAST4, MATK, MATN3, MATN4, MBOAT2, MC4R, MC5R, MCAM, MCC, MCHR1, MCIDAS, MCTP1, MCUB, MDFI, MDGA1, MDGA2, MECOM, MED12L, MED13, MEGF10, MEGF11, MEGF6,
MEGF8, MEI1, MEIOB, MEIOC, MEIS1, MEIS2, MEIS3, MEOX1, MEOX2, MESP1, MEST, MEX3A, MEX3B, MFAP2, MFAP3L, MFHAS1, MFSD2B, MGARP, MGAT5B, MGLL, MIAT, MICAL3, MID1, MINAR1, MIR10A,
MIR10B, MIR1199, MIR1247, MIR125A, MIR129-2, MIR132, MIR135B, MIR137, MIR149, MIR152, MIR193B, MIR196B, MIR212, MIR330, MIR335, MIR34B, MIR34C, MIR375, MIR424, MIR449C, MIR483, MIR503, MIR615, MIR670, MIR9-1,
MIR9-2, MIR9-3, MIR92B, MIR99B, MIRLET7E, MIXL1, MKX, MLF1, MLLT10, MLXIPL, MMD2, MMP11, MMP14, MMP17, MMP24, MMP25, MMP9, MN1, MNS1, MNX1, MOBP, MOGAT1, MORN4, MOS, MOXD1,
MPIG6B, MPP3, MPPED1, MPPED2, MPZL2, MRAP2, MRC2, MROH5, MRPL23, MSANTD3, MSI1, MSRB3, MST1, MSX1, MSX2, MTCL1, MTMR7, MTSS2, MTUS2, MUC1, MYB, MYBL2, MYCL, MYH10, MYH11,
MYL1, MYL2, MYLIP, MYO16, MYO1B, MYO5A, MYO5C, MYOD1, MYPOP, MYRIP, NACAD, NALF1, NALF2, NANOS2, NAP1L1, NAT14, NAV1, NAV2, NBEA, NBL1, NCALD, NCAM1, NCAM2, NCAN, NCCRP1,
NCKAP1, NCKAP5, NCMAP, NCS1, NDNF, NDRG4, NEBL, NECAB2, NEFH, NEFL, NEFM, NELL1, NELL2, NES, NETO1, NEURL1, NEUROD1, NEUROD2, NEUROG1, NEUROG2, NEUROG3, NEXMIF, NEXN, NFASC, NFATC1,
NFATC2, NFATC4, NFE2L3, NFKBIE, NGB, NGFR, NHLH2, NHSL2, NINL, NIPAL4, NKAIN1, NKAIN2, NKAIN3, NKAIN4, NKAPL, NKD1, NKD2, NKPD1, NKX1-2, NKX2-1, NKX2-2, NKX2-2-AS1, NKX2-3, NKX2-4, NKX2-5,
NKX2-6, NKX2-8, NKX3-1, NKX3-2, NKX6-1, NKX6-2, NKX6-3, NMNAT2, NMU, NOC3L, NODAL, NOG, NOL3, NOL4, NOL4L, NOTCH3, NOTUM, NOVA1, NOVA2, NPAS1, NPAS3, NPAS4, NPFFR1, NPHS1, NPHS2,
NPL, NPNT, NPPC, NPR1, NPR2, NPR3, NPTX1, NPTX2, NPTXR, NPW, NPY, NPY5R, NR2E1, NR2F1, NR2F2, NR4A1, NR4A3, NR5A1, NRBP2, NRCAM, NREP, NRG2, NRG3, NRGN, NRIP3,
NRL, NRN1, NRP1, NRP2, NRSN2, NRXN2, NSG1, NSG2, NSUN7, NT5C1A, NT5C2, NT5DC2, NT5DC3, NT5E, NTF3, NTF4, NTN1, NTN3, NTN4, NTN5, NTNG1, NTNG2, NTRK1, NTRK2, NTRK3,
NTSR1, NUAK1, NUDT17, NUMBL, NUP62CL, NWD2, NXN, NXPE3, NXPH1, NXPH3, NXPH4, NYNRIN, OBSCN, OBSL1, OGFRL1, OLFM1, OLFM2, OLFML2B, OLIG1, OLIG2, OLIG3, ONECUT1, ONECUT2, ONECUT3, OPRD1,
OPTC, OR10C1, OR2B11, OR2V2, OR4D1, OSBP2, OSMR, OSR1, OSR2, OTOP1, OTOP3, OTP, OTUD1, OTX1, OTX2, OTX2-AS1, OVOL2, OXT, OXTR, P2RX2, P2RX5, P3H1, P3H3, P3H4, P4HA2,
P4HA3, PACSIN1, PACSIN3, PALD1, PALM3, PALS2, PAMR1, PANX2, PAPOLB, PAPPA, PAQR3, PAQR5, PAQR6, PAQR8, PAQR9, PARD6G, PARP8, PARVB, PATZ1, PAX1, PAX2, PAX3, PAX4, PAX5, PAX6,
PAX7, PAX9, PC, PCBP3, PCDH1, PCDH10, PCDH17, PCDH19, PCDH7, PCDH8, PCDHAC2, PCDHGA11, PCDHGC3, PCED1B, PCNX2, PCOLCE2, PCP4L1, PCSK1N, PCSK2, PCSK6, PCSK9, PDE10A, PDE3B, PDE4A, PDE4DIP,
PDE8A, PDGFB, PDGFC, PDGFRA, PDGFRB, PDIA2, PDLIM3, PDLIM4, PDX1, PDXP, PDZD4, PDZK1IP1, PDZRN3, PEAR1, PEG10, PELI2, PELI3, PENK, PFDN4, PFKFB3, PFN2, PGBD5, PGM5, PGPEP1L, PGR,
PHACTR3, PHC1, PHETA2, PHF19, PHF21B, PHF24, PHLDA2, PHLDA3, PHLDB1, PHLDB2, PHOX2A, PHOX2B, PHYHIP, PHYHIPL, PIANP, PID1, PIEZO2, PIGZ, PIK3AP1, PIK3C2G, PIK3R5, PIK3R6, PIP4K2A, PITPNM3, PITX1,
PITX2, PITX3, PKD2, PKD2L2, PKDCC, PKIA, PKIB, PKNOX2, PKP1, PLA2G4E, PLA2G5, PLA2R1, PLAG1, PLAGL1, PLAU, PLAUR, PLCB1, PLCD1, PLCL1, PLD5, PLEKHD1, PLEKHH2, PLEKHO1, PLK2, PLK5,
PLOD2, PLPP4, PLPPR1, PLTP, PLXDC1, PLXNA1, PLXNA4, PLXNB1, PLXNC1, PLXND1, PMP22, PNMA2, PNMA8B, PNMT, PNOC, PNPLA3, PODN, PODXL, PODXL2, POLR3F, POM121L2, POMC, POPDC1, POPDC3, POU2F2,
POU2F3, POU3F1, POU3F2, POU3F3, POU4F1, POU4F2, POU4F3, POU5F1, PPFIA2, PPFIA3, PPIC, PPL, PPM1E, PPM1J, PPM1L, PPM1N, PPP1R14C, PPP1R16B, PPP1R1A, PPP1R1B, PPP1R26, PPP1R36, PPP1R3C, PPP1R3D, PPP1R3G,
PPP1R42, PPP2R2C, PPP4R4, PPY, PRDM12, PRDM13, PRDM14, PRDM16, PRDM5, PRDM6, PRDM8, PREX1, PRIMA1, PRKACB, PRKAR1B, PRKAR2B, PRKCB, PRKCG, PRKCH, PRKCQ, PRKD1, PRKD3, PRKG1, PRLHR, PRMT8,
PRND, PROB1, PROCR, PROK2, PROKR1, PROKR2, PROM2, PROX1, PRPH, PRR18, PRR7, PRRT1, PRRT3, PRRT4, PRRX1, PRRX2, PRSS12, PRSS16, PRSS44P, PRSS50, PRSS56, PRTG, PSD, PSD2, PTCH2,
PTCHD1, PTF1A, PTGDR, PTGER2, RETREG1, RFLNA, RIPOR2, RUBCNL, SHISAL1, SHISAL2A, SLC60A1, SNORC, STUM, TAFA2, TAFA3, TAFA4, TAMALIN, TEKTL1, TENT5B, TMEM121B, TMEM266, TOP6BL, TSPOAP1, WHRN, ZFTA

Set: H3K27me3_small intestine_mm9_1
